Organism: Mus musculus
Source: miEAA, GO Annotations indirect mature

microRNAs (1):
- mmu-miR-34a-5p

microRNA set: regulation of plasma membrane bounded cell projection organization (GO:0120035)
